cellular response to hepatocyte growth factor stimulus
Bos taurus, Gene Ontology annotations

Any process that results in a change in state or activity of a cell (in terms of movement, secretion, enzyme production, gene expression, etc.) as a result of a hepatocyte growth factor stimulus.

Identifier: GO:0035729
Synonyms: cellular response to HGF stimulus
Parent terms: is a response to hepatocyte growth factor; is a cellular response to growth factor stimulus
Aspect: biological process
Evidence codes: IEA electronic annotation; ISS sequence or structural similarity

Genes annotated directly (1):
- VIL1 (villin 1): involved in, ISS

Genes annotated directly: involved in, IEA (5):
HGF, NRP1, LGMN, APPL2, BCAR1
